Organism: Homo sapiens
Source: Harmonizome
curated annotations of genes with biological processes

HAVCR2 (regulation of interleukin-3 production; Any process that modulates the frequency, rate, or extent of interleukin-3 production. (Gene Ontology, GO_0032672))
SGCG (protein localization to secretory granule)
JAK3 (regulation of FasL production; Any process that modulates the frequency, rate or extent of the chemical reactions and pathways resulting in the formation of FasL. (Gene Ontology, GO_0045219))
PLCB1 (regulation of CD24 production; Any process that modulates the frequency, rate or extent of CD24 biosynthetic process. (Gene Ontology, GO_2000559))
SH3GLB1 (protein localization to vacuolar membrane)
SHROOM2 (eye pigment granule organization; A process that is carried out at the cellular level which results in the assembly, arrangement of constituent parts, or disassembly of intracellular pigment storage granules in the eye. (Gene Ontology, GO_0008057))
FOXC1, VASH1 (negative regulation of lymphangiogenesis; Any process that stops, prevents or reduces the frequency, rate or extent of lymphangiogenesis. (Gene Ontology, GO_1901491))
SEMA4D, TGFB2 (negative regulation of alkaline phosphatase activity; Any process that decreases the frequency, rate or extent of alkaline phosphatase activity, the catalysis of the reaction: an orthophosphoric monoester + H2O = an alcohol + phosphate, with an alkaline pH optimum. (Gene Ontology, GO_0010693))
AKT1, FAS (activation-induced cell death of T cells; A T cell apoptotic process that occurs towards the end of the expansion phase following the initial activation of mature T cells by antigen and is triggered by T cell receptor stimulation and signals transmitted via various surface-expressed members of the TNF receptor family such as Fas ligand, Fas, and TNF and the p55 and p75 TNF receptors. (Gene Ontology, GO_0006924))
IL33 (regulation of CD80 production)
JMJD4 (positive regulation of translational termination; Any process that activates or increases the frequency, rate or extent of translational termination. (Gene Ontology, GO_0045905))
SLC25A38 (glycine import into mitochondrion)
AGER (regulation of endothelin production)
TPST1, TPST2 (peptidyl-tyrosine sulfation; The sulfation of peptidyl-tyrosine residues to form peptidyl-O4'-sulfo-L-tyrosine. (Gene Ontology, GO_0006478))
ACOT7 (long-chain fatty-acyl-CoA catabolic process; The chemical reactions and pathways resulting in the breakdown of long-chain fatty-acyl-CoAs, any derivative of coenzyme A in which the sulfhydryl group is in a thioester linkage with a medium-chain fatty-acyl group. A long-chain fatty acid is a fatty acid with a chain length between C13 and C22. (Gene Ontology, GO_0036116))
DUOXA1, DUOXA2, FYN, MPV17L, ZNF205 (regulation of hydrogen peroxide biosynthetic process; Any process that modulates the rate, frequency or extent of hydrogen peroxide biosynthesis. The chemical reactions and pathways resulting in the formation of hydrogen peroxide (H2O2), a potentially harmful byproduct of aerobic cellular respiration which can cause damage to DNA. (Gene Ontology, GO_0010728))
HDAC6, MMP3, NOXA1, NOXO1, RAC1, RAC2 (regulation of hydrogen peroxide metabolic process; Any process that modulates the frequency, rate or extent of the chemical reactions and pathways involving hydrogen peroxide. (Gene Ontology, GO_0010310))
CCL2, KLRK1, PADI2 (negative regulation of lymphocyte chemotaxis; Any process that stops, prevents or reduces the frequency, rate or extent of lymphocyte chemotaxis. (Gene Ontology, GO_1901624))
GTF2H2, POT1, SSBP1 (positive regulation of DNA duplex unwinding)
SIRT7 (regulation of ncRNA transcription)
GAS2L1, GAS2L2 (protein localization to microtubule end)
LILRB4, MAVS, OAS1, OAS3 (regulation of IP-10 production; Any process that modulates the frequency, rate, or extent of production of IP-10. (Gene Ontology, GO_0071658))
STYXL1, USP10 (negative regulation of stress granule assembly)
DCLRE1B, MRE11, NBN, RAD50 (telomeric 3' overhang formation; The formation of the single stranded telomeric 3' overhang, a conserved feature that ranges in length from 12 nt in budding yeast to approximately 500 nt in humans. (Gene Ontology, GO_0031860))
ABCB6, SLC11A1, SLC39A8 (cellular detoxification of cadmium ion)
SLC22A5, SLC6A14 ((R)-carnitine transport)
PARK7 (positive regulation of dopamine biosynthetic process; Any process that activates or increases the frequency, rate or extent of dopamine biosynthetic process. (Gene Ontology, GO_1903181))
DDX23, SNRNP200 (cis assembly of pre-catalytic spliceosome; Assembly of a spliceosomal complex containing the intact pre-mRNA and all of the spliceosomal snRNPs. This occurs when the tri-snRNP associates with the pre-mRNA and associated snRNPs in an ATP-dependent manner. (Gene Ontology, GO_0000354))
SLAMF8 (negative regulation of dendritic cell chemotaxis)
SYCP1 (meiotic DNA repair synthesis; During meiosis, the synthesis of DNA proceeding from the broken 3' single-strand DNA end that uses the homologous intact duplex as the template. (Gene Ontology, GO_0000711))

Collection: GO Biological Process Annotations 2023
